# ammonium channel activity

Organism: Canis lupus familiaris
Source: Gene Ontology annotations
Aspect: molecular function
Evidence codes: IBA biological aspect of ancestor; IDA direct assay; IEA electronic annotation; ISS sequence or structural similarity

Enables the energy-independent facilitated diffusion of ammonium through a transmembrane aqueous pore or channel.

Genes annotated directly (6):
- AQP1 (aquaporin 1): enables, ISS; IBA; IEA
- RHAG (Rh associated glycoprotein): enables, IEA; IBA; ISS
- RHBG (Rh family B glycoprotein): enables, IDA PMID:15929723; IEA; ISS; IBA
- RHCE (Rh blood group CcEe antigens): enables, IEA
- RHCG (Rh family C glycoprotein): enables, IDA PMID:15929723; IEA; IBA
- SLC12A2 (solute carrier family 12 member 2): enables, IEA

Identifier: GO:0008519
Parent terms: is a channel activity
